Organism: Mus musculus
Source: miEAA, Published specific tissue precursor

microRNAs (25):
- mmu-mir-1191b
- mmu-mir-1193
- mmu-mir-133a-1
- mmu-mir-133a-2
- mmu-mir-181a-2
- mmu-mir-1943
- mmu-mir-1963
- mmu-mir-196a-2
- mmu-mir-1a-1
- mmu-mir-208b
- mmu-mir-28b
- mmu-mir-378c
- mmu-mir-3966
- mmu-mir-463
- mmu-mir-466q
- mmu-mir-483
- mmu-mir-615
- mmu-mir-6417
- mmu-mir-653
- mmu-mir-6964
- mmu-mir-7018
- mmu-mir-761
- mmu-mir-7660
- mmu-mir-8095
- mmu-mir-8111

microRNA set: Muscle
